Gene list: PMC5292683-srep42053-s4.xls-Down-regulated Network-Node2
Species: Homo sapiens
Database: Enrichr library Rummagene signatures
Study: PMC5292683
Set type: gene sets mined from supplementary tables of open-access papers
Resource: https://rummagene.com/

Labelled down (136):
- RPL7 (ribosomal protein L7)
- ALB (albumin)
- RPLP2 (ribosomal protein lateral stalk subunit P2)
- C9 (complement C9)
- APOA1 (apolipoprotein A1)
- PSMD8 (proteasome 26S subunit, non-ATPase 8)
- SLC25A5 (solute carrier family 25 member 5)
- SKP1 (S-phase kinase associated protein 1)
- RPS4X (ribosomal protein S4 X-linked)
- FH (fumarate hydratase)
- HRG (histidine rich glycoprotein)
- LDHB (lactate dehydrogenase B)
- RPN2 (ribophorin II)
- RPS15A (ribosomal protein S15a)
- CAMK2D (calcium/calmodulin dependent protein kinase II delta)
- NDUFA6 (NADH:ubiquinone oxidoreductase subunit A6)
- EPRS1 (glutamyl-prolyl-tRNA synthetase 1)
- COPA (coat protein complex I subunit alpha)
- SORD (sorbitol dehydrogenase)
- SRP68 (signal recognition particle 68)
- ATP5MGL (ATP synthase membrane subunit g like)
- HK2 (hexokinase 2)
- NDUFV1 (NADH:ubiquinone oxidoreductase core subunit V1)
- RPS20 (ribosomal protein S20)
- HADHA (hydroxyacyl-CoA dehydrogenase trifunctional multienzyme complex subunit alpha)
- PDIA6 (protein disulfide isomerase family A member 6)
- HBA1 (hemoglobin subunit alpha 1)
- NDUFS4 (NADH:ubiquinone oxidoreductase subunit S4)
- SRPRB (SRP receptor subunit beta)
- ALDH3A2 (aldehyde dehydrogenase 3 family member A2)
- PLG (plasminogen)
- GSTM3 (glutathione S-transferase mu 3)
- OGDH (oxoglutarate dehydrogenase)
- PPIB (peptidylprolyl isomerase B)
- NDUFA8 (NADH:ubiquinone oxidoreductase subunit A8)
- RPSA2 (ribosomal protein SA 2)
- HNRNPH1 (heterogeneous nuclear ribonucleoprotein H1)
- ALDH9A1 (aldehyde dehydrogenase 9 family member A1)
- NDUFB11 (NADH:ubiquinone oxidoreductase subunit B11)
- CFL1 (cofilin 1)
- AKR1A1 (aldo-keto reductase family 1 member A1)
- HNRNPD (heterogeneous nuclear ribonucleoprotein D)
- HSP90B1 (heat shock protein 90 beta family member 1)
- RPLP0 (ribosomal protein lateral stalk subunit P0)
- SEC61B (SEC61 translocon subunit beta)
- GOT2 (glutamic-oxaloacetic transaminase 2)
- AMBP (alpha-1-microglobulin/bikunin precursor)
- PDIA3 (protein disulfide isomerase family A member 3)
- ALDH1A3 (aldehyde dehydrogenase 1 family member A3)
- ADAM10 (ADAM metallopeptidase domain 10)
- ANXA2 (annexin A2)
- DDOST (dolichyl-diphosphooligosaccharide--protein glycosyltransferase non-catalytic subunit)
- FGB (fibrinogen beta chain)
- NARS1 (asparaginyl-tRNA synthetase 1)
- GFPT1 (glutamine--fructose-6-phosphate transaminase 1)
- ACADVL (acyl-CoA dehydrogenase very long chain)
- PSMA2 (proteasome 20S subunit alpha 2)
- CYP2S1 (cytochrome P450 family 2 subfamily S member 1)
- PSMD6 (proteasome 26S subunit, non-ATPase 6)
- SLC4A1 (solute carrier family 4 member 1 (Diego blood group))
- CALM2 (calmodulin 2)
- MYO1C (myosin IC)
- TXNDC12 (thioredoxin domain containing 12)
- UQCRB (ubiquinol-cytochrome c reductase binding protein)
- ATP5F1B (ATP synthase F1 subunit beta)
- PARP1 (poly(ADP-ribose) polymerase 1)
- HNRNPA2B1 (heterogeneous nuclear ribonucleoprotein A2/B1)
- ARHGAP1 (Rho GTPase activating protein 1)
- ATP5MG (ATP synthase membrane subunit g)
- HNRNPCL4 (heterogeneous nuclear ribonucleoprotein C like 4)
- HNRNPK (heterogeneous nuclear ribonucleoprotein K)
- CDH1 (cadherin 1)
- SSR1 (signal sequence receptor subunit 1)
- F2 (coagulation factor II, thrombin)
- HBD (hemoglobin subunit delta)
- HNRNPCL1 (heterogeneous nuclear ribonucleoprotein C like 1)
- PRDX1 (peroxiredoxin 1)
- NDUFA9 (NADH:ubiquinone oxidoreductase subunit A9)
- ARPC3 (actin related protein 2/3 complex subunit 3)
- IQGAP2 (IQ motif containing GTPase activating protein 2)
- RPLP0P6 (ribosomal protein lateral stalk subunit P0 pseudogene 6)
- EPB41L1 (erythrocyte membrane protein band 4.1 like 1)
- FN1 (fibronectin 1)
- C3 (complement C3)
- HIBADH (3-hydroxyisobutyrate dehydrogenase)
- SPCS2 (signal peptidase complex subunit 2)
- HBA2 (hemoglobin subunit alpha 2)
- COPG1 (coat protein complex I subunit gamma 1)
- OXCT1 (3-oxoacid CoA-transferase 1)
- PAFAH1B1 (platelet activating factor acetylhydrolase 1b regulatory subunit 1)
- SDHA (succinate dehydrogenase complex flavoprotein subunit A)
- ALDH4A1 (aldehyde dehydrogenase 4 family member A1)
- AP1G1 (adaptor related protein complex 1 subunit gamma 1)
- RANBP2 (RAN binding protein 2)
- ATP5F1A (ATP synthase F1 subunit alpha)
- RPS12 (ribosomal protein S12)
- ANXA2P2 (annexin A2 pseudogene 2)
- CLU (clusterin)
- HNRNPCL2 (heterogeneous nuclear ribonucleoprotein C like 2)
- DLST (dihydrolipoamide S-succinyltransferase)
- ATP1A1 (ATPase Na+/K+ transporting subunit alpha 1)
- RPS27A (ribosomal protein S27a)
- ATP5PD (ATP synthase peripheral stalk subunit d)
- RPL28 (ribosomal protein L28)
- ACAT1 (acetyl-CoA acetyltransferase 1)
- SOD1 (superoxide dismutase 1)
- RPN1 (ribophorin I)
- ECI1 (enoyl-CoA delta isomerase 1)
- HSP90B2P (heat shock protein 90 beta family member 2, pseudogene)
- AKR1B1 (aldo-keto reductase family 1 member B)
- RACK1 (receptor for activated C kinase 1)
- MLEC (malectin)
- PRKAR2A (protein kinase cAMP-dependent type II regulatory subunit alpha)
- EIF4A1 (eukaryotic translation initiation factor 4A1)
- HBB (hemoglobin subunit beta)
- EIF3J (eukaryotic translation initiation factor 3 subunit J)
- XRCC6 (X-ray repair cross complementing 6)
- NDUFB10 (NADH:ubiquinone oxidoreductase subunit B10)
- TUFM (Tu translation elongation factor, mitochondrial)
- PABPN1 (poly(A) binding protein nuclear 1)
- CLTC (clathrin heavy chain)
- MRPL24 (mitochondrial ribosomal protein L24)
- RPSA (ribosomal protein SA)
- HNRNPC (heterogeneous nuclear ribonucleoprotein C)
- ALDH1A1 (aldehyde dehydrogenase 1 family member A1)
- ACO2 (aconitase 2)
- EIF4A2 (eukaryotic translation initiation factor 4A2)
- PFN1 (profilin 1)
- CDC42 (cell division cycle 42)
- ECHS1 (enoyl-CoA hydratase, short chain 1)
- PCNA (proliferating cell nuclear antigen)
- PSMD3 (proteasome 26S subunit, non-ATPase 3)
- HADHB (hydroxyacyl-CoA dehydrogenase trifunctional multienzyme complex subunit beta)
- COPE (coat protein complex I subunit epsilon)
- TMEM214 (transmembrane protein 214)
- COX4I1 (cytochrome c oxidase subunit 4I1)
